Gene list: Atrioventricular septal defect
Species: Homo sapiens
Database: Enrichr library Rare Diseases GeneRIF ARCHS4 Predictions
Set type: genes associated with a disease
Resource: https://www.ncbi.nlm.nih.gov/gene/about-generif

Genes (200):
ABL1, ACO2, ACTN2, ADAM11, ADCY5, ADCY6, ADGRL1, AFDN, AGAP1, AKAP1, ALPK2, ALPK3, ANKRD1, ANKRD9, ARHGAP35, ARHGAP39, ARVCF, ASAP3, ATN1, ATP2A2, B4GALNT3, B4GALNT4, CACNA1C, CAND2, CASQ2,
CCHCR1, CDC34, CDC42BPB, CDK16, CDK18, CEP170B, CERS1, CGNL1, CHCHD10, CHERP, CKB, CKMT2, COBL, CRIP2, CSDC2, CSNK1E, CSRP3, CTNNA3, CYP2J2, DAB2IP, DAG1, DDR1, DIRAS1, DMD, DNAAF3,
ENTREP1, EPN1, EPN2, EXOC6B, FABP3, FBRSL1, FHOD3, FILIP1, FOXC1, GATA5, GBA2, GNA11, GTF3C1, GYS1, HAND2, HCN4, HEPH, HHATL, HMX1, HRC, HSPB7, IFT140, ISYNA1, JPH2, KHSRP,
KIF1B, KIF1C, KRABD3, LAMB2, LDB3, LGR4, LIFR, LRP3, MAP4, MAPK4, MARK4, MAST2, MEGF8, MFN2, MICAL3, MLLT1, MMP15, MPDZ, MTA1, MTCL2, MTSS2, MYBPC3, MYH6, MYH7, MYH7B,
MYL3, MYL4, MYL7, MYLK3, MYOCD, MYOM1, MYOZ2, MYZAP, NEBL, NECAB3, NEO1, NEURL1B, NFE2L1, NINL, NKX2-5, NLGN2, NMRK2, NPPA, NPPB, NPY6RP, NR2F6, NRARP, OBSL1, PALM2AKAP2, PDLIM5,
PKP2, PLEKHA7, PLN, POPDC1, POPDC2, PPP1R12B, PRRC2A, PRRC2B, PRSS42P, PRSS44P, PTOV1, PTP4A3, PTPRS, RAC3, REEP6, RERE, RNF187, RP11-415I12.2, RYR2, SAMD11, SCN5A, SENP3, SF3A2, SHC2, SIPA1L2,
SLC22A23, SLC25A1, SLC25A10, SLC25A23, SLC25A4, SLC27A6, SLC41A1, SLC4A3, SLC6A8, SMAD6, SMARCA4, SMARCD3, SMG5, SMO, SMYD1, SNTA1, SORBS1, SORBS2, SPEG, SPHKAP, SPTBN2, SREBF2, STRN4, STYXL2, SYNPO2L,
TACC2, TANC1, TAOK2, TBX20, TECRL, TJP1, TMEM132E, TNNC1, TNNI3, TNNT2, TNPO2, TOM1L2, TRAK1, TSPAN9, UNC45B, WNK2, XIRP1, ZBTB47, ZCCHC14, ZNF219, ZNF282, ZNF358, ZNF664, ZNF703, ZNF768
